# RNA destabilization

Organism: Drosophila melanogaster
Source: Gene Ontology annotations
Aspect: biological process
Evidence codes: ISS sequence or structural similarity

Any process that decreases the stability of an RNA molecule, making it more vulnerable to degradative processes.

Genes annotated directly (1):
- CG1677 (uncharacterized protein): involved in, ISS

Further genes annotated to more specific terms (82):
roq, Pop2, Cnot4, CG42360, mir-252, PAN2, mir-279, mir-125, Dcps, Rcd-1r, AGO2, smg, mir-277, Kots, mir-2b-1, gw, AGO1, mir-317, mir-8, Ge-1, Pos, CG31759, cup, Rcd-1, Not10,
cu, mir-let7, mir-11, mir-31a, CG15262, Regnase-1, Fmr1, Not11, pum, Patr-1, mir-9b, mir-12, Pabp2, mir-965, CG6576, mir-137, mir-210, mir-bft, mir-9a, Marf1, twin, AGO3, mir-1, qin, Not1,
PAN3, Rga, Tis11, aub, tapas, CG2145, mir-1011, mir-964, mir-283, mir-5, tej, mir-ban, pcm, Tailor, me31B, Cyp40, DCP2, LSm1, mir-276a, mir-263b, Not3, mir-124, mir-980, DCP1, krimp,
mir-969, mkg-p, mir-92a, Edc3, spn-E, piwi, Ythdf

Identifier: GO:0050779
Parent terms: is a positive regulation of catabolic process; is a regulation of RNA stability; is a positive regulation of RNA metabolic process
Regulates: positively regulates RNA catabolic process
Child terms with annotated genes: mRNA destabilization (82)
